sk3
Homo sapiens, Harmonizome dataset GeneRIF Biological Term Annotations

Set type: biological term
Association: gene-biological term associations from literature-supported statements describing functions of genes
Measurement: association by literature curation

Genes (7):
- CREB1 (cAMP responsive element binding protein 1)
- ERVW-1 (endogenous retrovirus group W member 1, envelope)
- KCNN1 (potassium calcium-activated channel subfamily N member 1)
- KCNN2 (potassium calcium-activated channel subfamily N member 2)
- KCNN3 (potassium calcium-activated channel subfamily N member 3)
- KIT (KIT proto-oncogene, receptor tyrosine kinase)
- ORAI1 (ORAI calcium release-activated calcium modulator 1)
